# detection of light stimulus involved in visual perception

Organism: Homo sapiens
Source: Harmonizome dataset GO Biological Process Annotations
Set type: biological process
Association: gene-biological process associations from curated gene annotations
Measurement: association by literature curation

The series of events involved in visual perception in which a light stimulus is received and converted into a molecular signal. (Gene Ontology, GO_0050908)

Genes (16):
ATP8A2, BEST1, CACNA1F, CACNA2D4, CACNB4, CNGB1, EYS, GJA10, GNAT1, GNAT2, GRM6, RBP4, RGS9BP, RPE65, SDR16C5, TULP1

Link: http://amigo.geneontology.org/amigo/term/GO:0050908
